Organism: Homo sapiens
Source: Harmonizome dataset PFOCR Pathway Figure Associations 2023
Set type: pathway

Genes (9):
TNF, SRF, JAK2, STAT3, MAP2K3, A2M, TRAF2, TBK1, TLR4

Gene set: PMC2944809__F5
Inhibition of TIR Domain Signaling by TcpC: MyD88-Dependent and Independent Effects on Escherichia coli Virulence (Pathway Figure Optical Character Recognition, )
Study: PMC2944809
Link: https://pfocr.wikipathways.org/figures/PMC2944809__F5.html
